# NCI-H2804

Organism: Homo sapiens
Source: Harmonizome dataset Sanger Dependency Map Cancer Cell Line Proteomics
Set type: cell line
Association: gene-cell line associations by differential expression of genes across cell lines
Measurement: protein expression by mass spectrometry

cell line derived from lung (Klijn et al., Nat. Biotechnol., 2015)

Higher abundance (99):
- AAGAB (alpha and gamma adaptin binding protein)
- ALDH1A2 (aldehyde dehydrogenase 1 family member A2)
- ARFGEF2 (ARF guanine nucleotide exchange factor 2)
- ARHGAP18 (Rho GTPase activating protein 18)
- ARIH2 (ariadne RBR E3 ubiquitin protein ligase 2)
- ARL8A (ARF like GTPase 8A)
- ARMC10 (armadillo repeat containing 10)
- ARRDC1 (arrestin domain containing 1)
- ATRN (attractin)
- BAG3 (BAG cochaperone 3)
- C12orf57 (chromosome 12 open reading frame 57)
- C1orf122 (chromosome 1 open reading frame 122)
- CAVIN2 (caveolae associated protein 2)
- CDS1 (CDP-diacylglycerol synthase 1)
- CEP170 (centrosomal protein 170)
- CHD1 (chromodomain helicase DNA binding protein 1)
- CHMP2A (charged multivesicular body protein 2A)
- CKS1B (CDC28 protein kinase regulatory subunit 1B)
- CLTCL1 (clathrin heavy chain like 1)
- COL6A3 (collagen type VI alpha 3 chain)
- COTL1 (coactosin like F-actin binding protein 1)
- CSRP1 (cysteine and glycine rich protein 1)
- CTHRC1 (collagen triple helix repeat containing 1)
- CUL4B (cullin 4B)
- EFCAB5 (EF-hand calcium binding domain 5)
- EFHD2 (EF-hand domain family member D2)
- ESRRB (estrogen related receptor beta)
- FBLIM1 (filamin binding LIM protein 1)
- G3BP1 (G3BP stress granule assembly factor 1)
- GBE1 (1,4-alpha-glucan branching enzyme 1)
- GMPPA (GDP-mannose pyrophosphorylase A)
- GNPDA1 (glucosamine-6-phosphate deaminase 1)
- HMGN3-AS1 (HMGN3 antisense RNA 1)
- INIP (INTS3 and NABP interacting protein)
- ISG15 (ISG15 ubiquitin like modifier)
- KCMF1 (potassium channel modulatory factor 1)
- LAMC1 (laminin subunit gamma 1)
- LASP1 (LIM and SH3 protein 1)
- LOC100129636
- MAP3K7CL (MAP3K7 C-terminal like)
- MB (myoglobin)
- MND1 (meiotic nuclear divisions 1)
- MUC3A (mucin 3A, cell surface associated)
- MYO5C (myosin VC)
- NDFIP1 (Nedd4 family interacting protein 1)
- NEK7 (NIMA related kinase 7)
- NSUN2 (NOP2/Sun RNA methyltransferase 2)
- NUDCD1 (NudC domain containing 1)
- NUDT2 (nudix hydrolase 2)
- NUFIP2 (nuclear FMR1 interacting protein 2)
- OAS3 (2'-5'-oligoadenylate synthetase 3)
- PAFAH1B1 (platelet activating factor acetylhydrolase 1b regulatory subunit 1)
- PAWR (pro-apoptotic WT1 regulator)
- PHLDA2 (pleckstrin homology like domain family A member 2)
- PHLDB2 (pleckstrin homology like domain family B member 2)
- POLR1G (RNA polymerase I subunit G)
- PPIL1 (peptidylprolyl isomerase like 1)
- PRRC2C (proline rich coiled-coil 2C)
- PSMD12 (proteasome 26S subunit, non-ATPase 12)
- PTX3 (pentraxin 3)
- RAB28P1 (RAB28, member RAS oncogene family pseudogene 1)
- RALGAPB (Ral GTPase activating protein non-catalytic subunit beta)
- RAP1GAP2 (RAP1 GTPase activating protein 2)
- RASAL2 (RAS protein activator like 2)
- RIC8A (RIC8 guanine nucleotide exchange factor A)
- RNF103 (ring finger protein 103)
- ROMO1 (reactive oxygen species modulator 1)
- RPL27 (ribosomal protein L27)
- RPL37A (ribosomal protein L37a)
- RPL6 (ribosomal protein L6)
- RPS11 (ribosomal protein S11)
- RPS15A (ribosomal protein S15a)
- RPS24 (ribosomal protein S24)
- RPS27 (ribosomal protein S27)
- RRM1 (ribonucleotide reductase catalytic subunit M1)
- RRP7A (ribosomal RNA processing 7 homolog A)
- RUFY1 (RUN and FYVE domain containing 1)
- SCYL2 (SCY1 like pseudokinase 2)
- SDCBP (syndecan binding protein)
- SF3B4 (splicing factor 3b subunit 4)
- SHC1 (SHC adaptor protein 1)
- SKP2 (S-phase kinase associated protein 2)
- SQSTM1 (sequestosome 1)
- SUB1 (SUB1 regulator of transcription)
- TAS2R13 (taste 2 receptor member 13)
- TCEAL4 (transcription elongation factor A like 4)
- TPM3 (tropomyosin 3)
- TRIM21 (tripartite motif containing 21)
- TRIM25 (tripartite motif containing 25)
- TRIO (trio Rho guanine nucleotide exchange factor)
- TRIP13 (thyroid hormone receptor interactor 13)
- TSSC4 (tumor suppressing subtransferable candidate 4)
- TTC1 (tetratricopeptide repeat domain 1)
- TTTY16 (testis expressed transcript, Y-linked 16)
- TXN (thioredoxin)
- TXNRD1 (thioredoxin reductase 1)
- URI1 (URI1 prefoldin like chaperone)
- WLS (Wnt ligand secretion mediator)
- ZNF622 (zinc finger protein 622)

Lower abundance (97):
ACAA1, ACP2, ADD3, AFG3L2, AK4, AKAP8, ALDH4A1, ALPK3, AMPH, ARHGEF16, ATL2, BCKDHA, BIRC5, C15orf62, CAT, CCDC81, CD200R1, CDC50A, CEP170B, CEPT1, CISD1, CRTC1, DCLK1, DDX49, DHRS1,
DIAPH3, DKK3, ECH1, EMC6, EVPL, EXD2, FAM162A, FAM193B, FANCA, FNTB, FYTTD1, GAPDHS, GDAP2, GNL1, GSKIP, GTF2A2, HID1, HOXA10, IQGAP3, ISOC2, KAT7, KCTD12, LARS2, LOC102724978, LOC105369971,
LOC105376559, LOC105377427, LOC440792, MALSU1, MAPK15, MCM10, MESTP1, METTL3, MRPL16, MRPL55, MSL3B, MT-ATP8, NCOA5, NDUFAF7, NUP54, PCF11, PCYT1B, PDHA1, PDHB, PLCG2, PNMA2, POSTN, PPDPF, PPIG, PPP6R2,
PTCD1, QRSL1, RAB6B, RAD51AP1, RBM28, RGS19, SARS2, SIDT1, SNRPD3, SP1, SPINT1, SRSF10, SSBP1, SYTL2, THOC6, TNFRSF10A, TNPO2, TP53I3, UBASH3B, UBE4A, VRK1, YLPM1

Link: https://cellmodelpassports.sanger.ac.uk/passports/SIDM00310
